GO term: regulation of nucleocytoplasmic transport
Species: Bos taurus
Database: Gene Ontology annotations
Description: Any process that modulates the frequency, rate or extent of the directed movement of substances between the nucleus and the cytoplasm.
Identifier: GO:0046822
Parent terms: is a regulation of intracellular transport
Regulates: regulates nucleocytoplasmic transport
Child terms with annotated genes: regulation of protein import into nucleus (30); negative regulation of nucleocytoplasmic transport (12); positive regulation of nucleocytoplasmic transport (35); regulation of protein export from nucleus (16); regulation of RNA export from nucleus (11); regulation of ribosomal subunit export from nucleus (1)
Aspect: biological process
Evidence codes: IEA electronic annotation; ISS sequence or structural similarity

Genes annotated directly (4):
- MX2 (MX dynamin like GTPase 2): involved in, IEA
- NUP214 (nucleoporin 214): involved in, IEA
- RBM4 (RNA binding motif protein 4): involved in, ISS; IEA
- TMEM53 (transmembrane protein 53): involved in, ISS

Further genes annotated to more specific terms (56):
AKAP8L, AKT1, ALKBH5, APOD, BAG3, BARD1, CABP1, CAMK1, CDH1, CHP1, CHP2, CPSF6, DHX9, ECT2, EFCAB7, EP300, FAM76B, FERMT1, FRAT1, GSK3B, HCLS1, HDAC3, JUP, LEP, MLLT6,
NCBP2, NEDD4, NRDE2, NSUN2, NUP153, PARK7, PIK3R1, PIK3R2, PRKCD, PRKD1, PTPN14, PTPN22, RAB23, RBM22, RIOK2, SETD2, SFN, SIRT6, SIRT7, TARDBP, TGFB1, TPR, TRIM28, UFM1, UHMK1,
WNK1, XPO4, YWHAB, YWHAE, ZC3H12A, ZPR1
